RAVER1 (Homo sapiens): relations recorded in curated interaction databases

RAVER1 interacts with ABCC1 (BioGRID) [PMID 22939629]; ABCE1 (BioGRID) [PMID 25659154]; ACTA1 (IntAct) [PMID 19523901]; ACTN1 (HPRD) [PMID 11724819]; ACTN2 (HPRD) [PMID 11724819]; AIRE (BioGRID) [PMID 23443559]; AK2 (BioGRID) [PMID 22939629]; ALG13 (BioGRID) [PMID 29395067]; ANAPC15 (BioGRID) [PMID 33961781]; AR (BioGRID) [PMID 33640491, 35785414]; ARHGAP24 (BioGRID) [PMID 36168627]; ARHGAP36 (IntAct/BioGRID) [PMID 32203420]; ATF1 (BioGRID) [PMID 25192599]; AURKB (BioGRID) [PMID 23443559]; B9D2 (IntAct/BioGRID) [PMID 26638075]; BAG2 (BioGRID) [PMID 33961781]; BAG6 (IntAct/BioGRID) [PMID 26496610]; C8orf82 (BioGRID) [PMID 32877691]; C9orf78 (BioGRID) [PMID 35241646]; CALCOCO2 (BioGRID) [PMID 33545068]; CAPZA2 (BioGRID) [PMID 26186194]; CAPZB (BioGRID) [PMID 35271311]; CCNF (BioGRID) [PMID 33729478]; CDC16 (IntAct/BioGRID) [PMID 28514442, 33961781]; CDC20 (BioGRID) [PMID 23443559].
RAVER1 interacts with CDC5L (IntAct/BioGRID) [PMID 20467437]; CDKN1A (BioGRID) [PMID 23443559]; CELF1 (BioGRID) [PMID 29395067]; CEP250 (BioGRID) [PMID 23443559]; CEP72 (BioGRID) [PMID 23443559]; CEP76 (BioGRID) [PMID 23443559]; CERS2 (BioGRID) [PMID 33961781]; CFTR (IntAct) [PMID 31324722]; CHCHD1 (BioGRID) [PMID 32877691]; CIT (BioGRID) [PMID 31586073]; CNOT1 (IntAct/BioGRID) [PMID 26496610, 34887419]; CNOT10 (BioGRID) [PMID 33961781]; CNOT11 (IntAct/BioGRID) [PMID 28514442, 33961781]; CNOT2 (BioGRID) [PMID 29395067]; CNOT3 (BioGRID) [PMID 33961781]; CNOT6L (BioGRID) [PMID 29395067, 33961781]; CNOT7 (IntAct/BioGRID) [PMID 26186194, 28514442, 29395067, 33961781]; CNOT9 (BioGRID) [PMID 29395067]; COX8A (BioGRID) [PMID 34079125]; CYP1A1 (BioGRID) [PMID 26186194]; DAZL (BioGRID) [PMID 29395067]; DCAF15 (BioGRID) [PMID 33961781]; DCAF4 (BioGRID) [PMID 37689310]; DDX1 (BioGRID) [PMID 26344197]; DHX40 (BioGRID) [PMID 34079125].
RAVER1 interacts with DIS3 (BioGRID) [PMID 26344197]; DTX2 (BioGRID) [PMID 35198878]; DYNLT1 (BioGRID) [PMID 22939629]; EFTUD2 (BioGRID) [PMID 28515276]; EGLN3 (BioGRID) [PMID 26972000]; EIF4H (BioGRID) [PMID 26344197]; ELAVL1 (BioGRID) [PMID 19322201, 29395067]; EPB41L5 (BioGRID) [PMID 33961781]; ESR2 (BioGRID) [PMID 29509190]; EYA2 (IntAct/BioGRID) [PMID 27880917]; FAM120C (BioGRID) [PMID 29395067]; FBXO38 (BioGRID) [PMID 30804394]; FEM1A (BioGRID) [PMID 33961781]; FGL1 (IntAct/BioGRID) [PMID 26186194, 28514442, 33961781]; FHL2 (BioGRID) [PMID 33961781]; FKBP9 (IntAct/BioGRID) [PMID 28514442, 33961781]; FN1 (BioGRID) [PMID 19738201]; FUBP3 (BioGRID) [PMID 29395067]; FUS (BioGRID) [PMID 25192599]; GADD45B (IntAct/BioGRID) [PMID 28514442, 33961781]; GART (BioGRID) [PMID 26344197]; GATA1 (IntAct/BioGRID) [PMID 35140242]; GATA3 (IntAct/BioGRID) [PMID 35140242]; GORASP2 (IntAct/BioGRID) [PMID 27173435]; GRAP2 (IntAct/BioGRID) [PMID 32296183].
RAVER1 interacts with H4C1 (BioGRID) [PMID 30804502]; H4C11 (BioGRID) [PMID 30804502]; H4C12 (BioGRID) [PMID 30804502]; H4C13 (BioGRID) [PMID 30804502]; H4C14 (BioGRID) [PMID 30804502]; H4C15 (BioGRID) [PMID 30804502]; H4C16 (BioGRID) [PMID 30804502]; H4C2 (BioGRID) [PMID 30804502]; H4C3 (BioGRID) [PMID 30804502]; H4C4 (BioGRID) [PMID 30804502]; H4C5 (BioGRID) [PMID 30804502]; H4C6 (BioGRID) [PMID 30804502]; H4C8 (BioGRID) [PMID 30804502]; H4C9 (BioGRID) [PMID 30804502]; HAUS2 (BioGRID) [PMID 23443559]; HDAC2 (BioGRID) [PMID 30737378]; HIF1AN (IntAct/BioGRID) [PMID 26972000]; HNRNPA1 (BioGRID) [PMID 34079125]; HNRNPL (BioGRID) [PMID 28611215]; HNRNPLL (IntAct/BioGRID) [PMID 28514442, 33961781]; HSPA1A (BioGRID) [PMID 33961781]; HSPA1B (BioGRID) [PMID 33961781]; HSPA2 (BioGRID) [PMID 33961781]; HSPA7 (BioGRID) [PMID 33961781]; HTRA2 (IntAct/BioGRID) [PMID 31617661].
RAVER1 interacts with IGF2BP2 (BioGRID) [PMID 29395067]; ILF3 (BioGRID) [PMID 29395067]; INS (BioGRID) [PMID 32457219]; KIF14 (BioGRID) [PMID 31586073]; KIF20A (BioGRID) [PMID 31586073]; LGALS3BP (BioGRID) [PMID 23443559]; LMBR1L (BioGRID) [PMID 31073040]; LRRK2 (IntAct) [PMID 31046837]; LZTS2 (BioGRID) [PMID 29395067]; MAN2B1 (BioGRID) [PMID 35831314]; MCAT (BioGRID) [PMID 22939629]; MCCC2 (BioGRID) [PMID 35831314]; MEX3B (BioGRID) [PMID 29395067]; MOV10 (BioGRID) [PMID 29395067]; MTHFD1L (BioGRID) [PMID 35831314]; MYC (BioGRID) [PMID 30415952]; NEDD1 (BioGRID) [PMID 23443559]; NINL (IntAct/BioGRID) [PMID 26638075, 28718761]; NR3C1 (BioGRID) [PMID 31182584]; NUP35 (BioGRID) [PMID 32344865]; NXF1 (BioGRID) [PMID 29395067]; P2RY6 (BioGRID) [PMID 30833792]; P4HA2 (IntAct/BioGRID) [PMID 28514442]; PABPN1L (BioGRID) [PMID 33961781]; PAX9 (IntAct/BioGRID) [PMID 35140242].
RAVER1 interacts with PFAS (BioGRID) [PMID 26344197]; PHKB (BioGRID) [PMID 22939629]; PLPBP (BioGRID) [PMID 35831314]; PPP2R1A (BioGRID) [PMID 23443559]; PTBP1 (HPRD) [PMID 11724819]; PUM1 (BioGRID) [PMID 29395067]; RBM45 (IntAct/BioGRID) [PMID 26979993]; RBM47 (BioGRID) [PMID 29395067]; RBMS1 (BioGRID) [PMID 29395067]; RC3H1 (BioGRID) [PMID 26170170]; RHOBTB1 (BioGRID) [PMID 31871319]; RHOBTB2 (BioGRID) [PMID 31871319]; RHOT2 (BioGRID) [PMID 32877691]; RNF113A (BioGRID) [PMID 35819319]; RPA1 (BioGRID) [PMID 24332808]; RPA2 (BioGRID) [PMID 24332808]; RPA3 (BioGRID) [PMID 24332808]; RPL35A (BioGRID) [PMID 33961781]; RTCB (BioGRID) [PMID 26344197]; RUFY1 (BioGRID) [PMID 36282215]; RUSF1 (BioGRID) [PMID 33961781]; S100B (BioGRID) [PMID 33961781]; SCARNA22 (BioGRID) [PMID 22751105]; SCGN (IntAct/BioGRID) [PMID 26186194, 28514442, 33961781]; SDHA (BioGRID) [PMID 22939629].
RAVER1 interacts with SERBP1 (BioGRID) [PMID 33961781]; SMG7 (BioGRID) [PMID 29395067]; SNCA (BioGRID) [PMID 36634849]; SNRNP40 (BioGRID) [PMID 37689310]; SP7 (IntAct/BioGRID) [PMID 35140242]; STAU1 (BioGRID) [PMID 23125841, 36232890]; SUPT5H (BioGRID) [PMID 29395067]; SYNE3 (BioGRID) [PMID 34079125]; SYT6 (BioGRID) [PMID 33961781]; TERF2 (BioGRID) [PMID 20811636]; TGM1 (BioGRID) [PMID 33961781]; TIA1 (BioGRID) [PMID 29395067]; TIPARP (BioGRID) [PMID 35439318]; TLE3 (BioGRID) [PMID 37689310]; TNRC6C (BioGRID) [PMID 29395067]; TOB1 (IntAct/BioGRID) [PMID 18377426, 28514442, 33961781]; TP53 (BioGRID) [PMID 23443559]; TRIM37 (BioGRID) [PMID 32908313]; TRIM67 (BioGRID) [PMID 36215168]; TRIP4 (BioGRID) [PMID 27684187]; TUBG1 (BioGRID) [PMID 23443559]; UBAP2 (IntAct/BioGRID) [PMID 27173435]; UBQLN2 (BioGRID) [PMID 33277362]; UHMK1 (IntAct/BioGRID) [PMID 32707033]; VCAM1 (IntAct/BioGRID) [PMID 19738201, 22623428].
RAVER1 interacts with VCL (IntAct/DIP/HPRD) [PMID 11724819, 19523901]; XPO1 (BioGRID) [PMID 26344197]; XRN2 (BioGRID) [PMID 29395067]; ZC3H7A (BioGRID) [PMID 29395067]; ZFP36 (BioGRID) [PMID 29395067]; ZRANB1 (BioGRID) [PMID 35944360].